Organism: Mus musculus
Source: miEAA, miRTarBase mature

microRNAs (14):
- mmu-miR-759
- mmu-miR-410-3p
- mmu-miR-466i-3p
- mmu-miR-329-3p
- mmu-miR-1192
- mmu-miR-362-3p
- mmu-miR-495-3p
- mmu-miR-344e-3p
- mmu-miR-298-5p
- mmu-miR-466o-3p
- mmu-miR-543-3p
- mmu-miR-344d-3p
- mmu-miR-466m-3p
- mmu-miR-466f-3p

microRNA set: Plau
